Transcription factor: ZNF43 (zinc finger protein 43)
Species: Homo sapiens
Database: ChEA3 tissue library, lung
Content: genes co-expressed with the factor in samples of this tissue

Co-expressed genes (300):
CTD-2245F17.3, ZNF714, ZNF681, ZNF85, ZNF525, ZNF736, ZNF814, ZNF528, ZNF107, ZNF91, ZNF841, ZNF880, ZNF28, ZNF254, ZNF708, ZNF626, ZNF544, CT45A8, ZNF678, ZNF676, ZNF417, MGA, ZNF432, PUS7L, CT45A9,
ZNF737, ZNF426, ZNF93, ZNF431, ZNF562, ZNF826P, ZNF675, ZNF702P, ZNF264, UBA6, ZNF329, RP13-492C18.2, ZNF738, TEX15, ZNF493, TDRD9, BNIP3P22, ZNF606, ERCC6, BNIP3P24, ZNF506, FRYL, ZNF808, ZNF677, NRDE2,
ZNF730, SHOC1, ZNF680, ZNF667, ZNF292, SHPRH, ZNF486, ZNF813, ZNF559, ZNF844, ZNF480, AGO3, ZNF441, ZNF135, BNIP3P9, ZNF253, ZNF121, ZNF429, PLK5, ZNF124, ZNF726, SLC60A2, FER, ZNF793, ZNF154,
ZNF347, PCNX4, NBPF9, CCDC66, ZC3H14, CCDC144BP, RNF113B, ANKRD26, CEP135, ZNF788P, ZNF772, ZNF557, ZNF568, BAZ2B, SERPINA10, MBD5, RP11-1023L17.1, ZNF257, ZNF273, ZNF440, LRIG2, REV3L, ZNF850, ZNF766, ZNF37BP,
ZNF529, ZNF558, LRCH3, BRIP1, TIAM2, TIGD1, ARHGAP28, ANGEL2, NPAT, ZNF280D, ZNF141, ZNF621, DDHD1, ZNF610, ZNF724, INTU, ZBTB37, PPIP5K2, OR13Z1P, ZNF439, ZNF616, POLR1HASP, MPV17L, TET2, RP11-21I4.2,
ZNF83, RP11-226E21.4, ZNF765, ZNF665, CATSPERT, TUT4, GEMIN6, ESCO1, ANKRD36, RP11-255H23.2, CEP97, ZNF587, ZNF845, FBXL20, HLA-L, CCDC144A, CTD-2554C21.2, THUMPD1, ABRAXAS1, ZNF460, ZNF555, BNIP3P39, WDR7, THOC5, NIBAN3,
ZNF451, NOPCHAP1, TASOR, ZNF891, KIAA0825, RIMBP3C, ALG10B, ZNF8, PIK3C3, SFT2D2, ZNF571, ZNF713, FZD3, CHST6, WDR89, HELB, PCDHA9, ZNF430, TBC1D32, ADAM32, ZNF644, SMIM8, ZNF445, PFN1P2, MMS22L,
SCART1, ZNF543, DCAF16, RP11-9J18.1, ZNF549, ZIK1, RIF1, ZNF418, SZT2, ODF2L, ZBTB3, PLEKHA5, ZNF559-ZNF177, ZSCAN12, SPTLC3, ZNF551, CCDC30, GTPBP10, MTRNR2L1, ATF7IP, CEP295, ZNF829, BNIP3P10, ZNF519, RP11-484L7.2,
ZNF234, UBN2, AVL9, TYW5, ZNF776, ZNF682, CCDC150, ZNF101, PTBP2, GTF2IP7, ZNF732, MRPL42, RPAP2, MTND5P31, ZNF594, PCDHB16, ALMS1, CTD-2540L5.9, VPS13B, GK5, MDM4, HELZ, BNIP3P42, IRGQ, CNKSR3,
TBCK, SRD5A1, SYT16, RSPRY1, TSHZ2, ZNF587B, RP11-646I6.3, CEP78, SLX4IP, CEP43, ZFP82, AC024560.3, C2orf81, KCNB1, CTC-281F24.3, ZNF320, CPSF2, ZNF585A, CT45A2, BNIP3P29, RP11-157K17.5, FBXO15, NF2, RPS6KA5, FAM227A,
CCDC122, PDE12, B4GALNT2, BMS1P1, TOR1AIP2, ACOT11, FRK, ATP9B, MTRFR, PRR14L, PIAS2, ATM, C2CD3, SLC9A4, MTAP, PLEKHD1, FSIP2, CCDC171, ZNF727, ZC3H6, MAPKAPK5, NPHP3, SLFN12, FAM221A, ASPA,
ZNF283, GABRG3, CLN5, RP11-504P24.3, KATNAL2, ERCC6L2, ZNF200, ZNF224, KIAA1328, L3MBTL4, MTPAP, NMNAT1, CYP1A2, ANKLE1, TFDP2, FAM153B, MIPOL1, AAK1, CHD7, STXBP4, LCLAT1, ZNF354C, RNF115, ACBD7, CYP27C1
